Organism: Homo sapiens
Source: miEAA, miRTarBase mature

microRNAs (1):
hsa-miR-335-5p

microRNA set: SLC22A18
